Organism: Rattus norvegicus
Source: Gene Ontology annotations
Aspect: biological process
Evidence codes: IMP mutant phenotype; ISO sequence orthology; ISS sequence or structural similarity

Genes annotated directly (4):
- Slc18a3 (solute carrier family 18 member A3): involved in, ISS; ISO
- Tacr2 (tachykinin receptor 2): involved in, IMP PMID:12747940
- Htr2c (5-hydroxytryptamine receptor 2C): involved in, IMP PMID:15266551
- Adora2a (adenosine A2a receptor): involved in, IMP PMID:12679375

GO term: positive regulation of acetylcholine secretion, neurotransmission
Any process that activates or increases the frequency, rate or extent of the regulated release of acetylcholine.
Identifier: GO:0014057
Synonyms: up regulation of acetylcholine secretion; up-regulation of acetylcholine secretion; upregulation of acetylcholine secretion
Parent terms: is a positive regulation of neurotransmitter secretion; is a regulation of acetylcholine secretion, neurotransmission; is a positive regulation of synaptic transmission, cholinergic; is a positive regulation of amine transport
Regulates: positively regulates acetylcholine secretion, neurotransmission
